Kinase: KIT (KIT proto-oncogene, receptor tyrosine kinase)
Organism: Homo sapiens
Source: PTMsigDB
Category: kinase substrate sites from in vitro kinase-to-phosphosite screens

Substrates and sites (69):
- ABLIM1 (actin binding LIM protein 1): Y123
- AFDN (afadin, adherens junction formation factor): Y1230
- AIP (AHR interacting HSP90 co-chaperone): Y203
- AMPD2 (adenosine monophosphate deaminase 2): Y116
- ANP32A (acidic nuclear phosphoprotein 32 family member A): Y148
- ARFGAP3 (ARF GTPase activating protein 3): Y388
- ARHGAP12 (Rho GTPase activating protein 12): Y243
- ARHGAP5 (Rho GTPase activating protein 5): Y1109
- BCAR1 (BCAR1 scaffold protein, Cas family member): Y280
- CAPZB (capping actin protein of muscle Z-line subunit beta): Y232
- CASC3 (CASC3 exon junction complex subunit): Y263
- CAST (calpastatin): Y701
- CDC5L (cell division cycle 5 like): Y511
- CHERP (calcium homeostasis endoplasmic reticulum protein): Y903
- CTTN (cortactin): Y453; Y289
- DIDO1 (death inducer-obliterator 1): Y1700
- DSC2 (desmocollin 2): Y853
- EGFR (epidermal growth factor receptor): Y1197
- EMD (emerin): Y161; Y167
- EML4 (EMAP like 4): Y226
- ERI1 (exoribonuclease 1): Y66
- GAB1 (GRB2 associated binding protein 1): Y689
- HDLBP (high density lipoprotein binding protein): Y40
- HNRNPU (heterogeneous nuclear ribonucleoprotein U): Y783
- IRS2 (insulin receptor substrate 2): Y823; Y742
- KATNB1 (katanin regulatory subunit B1): Y382
- KIT (KIT proto-oncogene, receptor tyrosine kinase): Y932; Y564
- KPNA4 (karyopherin subunit alpha 4): Y474
- LDHB (lactate dehydrogenase B): Y240
- LGALS1 (galectin 1): Y105
- LRBA (LPS responsive beige-like anchor protein): Y1110
- LRRFIP1 (LRR binding FLII interacting protein 1): Y541
- LYSMD2 (LysM domain containing 2): Y117
- MATR3 (matrin 3): Y250
- NAA80 (N-alpha-acetyltransferase 80, NatH catalytic subunit): Y271
- NCOR2 (nuclear receptor corepressor 2): Y2175
- OTULIN (OTU deubiquitinase with linear linkage specificity): Y56
- PALLD (palladin, cytoskeletal associated protein): Y731
- PARD3 (par-3 family cell polarity regulator): Y1043
- PDCD6IP (programmed cell death 6 interacting protein): Y319
- PDLIM1 (PDZ and LIM domain 1): Y306
- PLEKHA5 (pleckstrin homology domain containing A5): Y328
- POLR2I (RNA polymerase II subunit I): Y111
- PPP1R2 (protein phosphatase 1 regulatory inhibitor subunit 2): Y148
- PRRC2B (proline rich coiled-coil 2B): Y1141
- PSMB5 (proteasome 20S subunit beta 5): Y133
- Q6ZSR9: Y28
- RANBP3 (RAN binding protein 3): Y47
- RBM22 (RNA binding motif protein 22): Y67
- RBM3 (RNA binding motif protein 3): Y117
- RFC2 (replication factor C subunit 2): Y34
- SAP30BP (SAP30 binding protein): Y149
- SCRIB (scribble planar cell polarity protein): Y1360
- SLC4A2 (solute carrier family 4 member 2): Y59
- SNAP29 (synaptosome associated protein 29): Y44
- SND1 (staphylococcal nuclease and tudor domain containing 1): Y908
- SPART (spartin): Y628
- SPTAN1 (spectrin alpha, non-erythrocytic 1): Y2442
- SPTBN1 (spectrin beta, non-erythrocytic 1): Y2039; Y493
- SRSF9 (serine and arginine rich splicing factor 9): Y214
- SUGT1 (SGT1 assembly cochaperone of MIS12 kinetochore complex): Y251
- SVIL (supervillin): Y550
- TJP1 (tight junction protein 1): Y1111; Y1274; Y1275
- TRIP4 (thyroid hormone receptor interactor 4): Y345
- UPF1 (UPF1 RNA helicase and ATPase): Y1107
- USO1 (USO1 vesicle transport factor): Y655
- WARS1 (tryptophanyl-tRNA synthetase 1): Y316
- YBX1 (Y-box binding protein 1): Y158
- YTHDF2 (YTH N6-methyladenosine RNA binding protein F2): Y37
